# dilated cardiomyopathy 1FF

Organism: Drosophila melanogaster
Source: Alliance of Genome Resources disease annotations
Evidence codes: IEA electronic annotation

A dilated cardiomyopathy that has material basis in mutation in the TNNI3 gene on chromosome 19q13.42.

Associated genes (1):
- wupA (wings up A): implicated via orthology, IEA based on TNNI3 (Hsa)

Identifier: DOID:0110459
Synonyms: CMD1FF
Parent terms: is a monogenic disease; is a dilated cardiomyopathy
